Organism: Rattus norvegicus
Source: Gene Ontology annotations
Aspect: molecular function
Evidence codes: IBA biological aspect of ancestor; IEA electronic annotation; ISO sequence orthology

Genes annotated directly (1):
- Acod1: enables, IEA; IBA; ISO

GO term: aconitate decarboxylase activity
Catalysis of the reaction: cis-aconitate + H+ = CO2 + itaconate.
Identifier: GO:0047613
Parent terms: is a carboxy-lyase activity
